Organism: Homo sapiens
Source: miEAA, GO Annotations indirect mature

microRNAs (38):
hsa-miR-101-3p, hsa-miR-1262, hsa-miR-1277-5p, hsa-miR-139-3p, hsa-miR-1827, hsa-miR-190a-3p, hsa-miR-219b-3p, hsa-miR-26b-5p, hsa-miR-302f, hsa-miR-3613-3p, hsa-miR-3652, hsa-miR-4252, hsa-miR-4430, hsa-miR-448, hsa-miR-4505, hsa-miR-4537, hsa-miR-4701-3p, hsa-miR-4722-5p, hsa-miR-4728-3p, hsa-miR-4768-3p, hsa-miR-5011-5p, hsa-miR-5589-5p, hsa-miR-5694, hsa-miR-5700, hsa-miR-5787,
hsa-miR-582-5p, hsa-miR-655-5p, hsa-miR-665, hsa-miR-6736-5p, hsa-miR-6760-5p, hsa-miR-6776-5p, hsa-miR-6808-5p, hsa-miR-6840-3p, hsa-miR-6842-3p, hsa-miR-6893-5p, hsa-miR-889-5p, hsa-miR-940, hsa-miR-943

microRNA set: pulmonary valve formation (GO:0003193)
